Organism: Homo sapiens
Source: Enrichr library Rummagene kinases
Set type: gene sets mined from supplementary tables of open-access papers
Resource: https://rummagene.com/

Genes (14):
STK11, TBX3, TCF7L2, TERT, TGFBR2, TP53, TPMT, TSC1, TSC2, UGT1A1, VEGFA, VHL, ZNF217, ZNF703

Gene list: PMC8805254-12916 2022 2245 MOESM2 ESM.docx-0-SRC SRC
Study: PMC8805254
